PchR – Pulcherrimin iModulon
Bacillus subtilis 168, iModulonDB, dataset nicolas

Regulator: PchR
Function: Extracellular synthesis and import of pulcherrimin for iron acquisition
Category: Elements
Overlap with the known regulon: precision 86%, recall 60%
Method: independent component analysis of an RNA expression compendium
Expression variance explained: 1.90%

Member genes:
- S1068 (new_2886135_2886266_c): intergenic region
- cypX (BSU_35060): cytochrome P450, cyclo-l-leucyl-l-leucyl dipeptide oxidase
- yvmC (BSU_35070): cyclodipeptide synthase [Function unknown]
- S1336 (new_3604568_3604754_c): 5'UTR of yvmC
- S1337 (new_3604923_3604992): 5'UTR of yvmB
- pchR (BSU_35080): transcription factor ([SW|MarR family]) [Transcription]
- yvmA (BSU_35090): unknown [Amino acid transport and metabolism]
